Transcription factor: RHOXF2B (Rhox homeobox family member 2B)
Species: Homo sapiens
Database: ChEA3 tissue library, innate immunity
Content: genes co-expressed with the factor in samples of this tissue

Co-expressed genes (300):
IL17RE, HMGN1P14, TOX4P1, FMO9P, GAPDHP61, ATG12, RP11-575G13.3, IGLV3-31, RP11-841C19.4, AP000949.1, CTC-360J11.6, RP13-644M16.5, RP11-706C16.13, RPP14, POLR2LP1, CTC-233O10.1, RP4-630C24.1, RP11-475F14.1, RP11-74M13.3, DZANK1, SRP54-AS1, RP11-56P9.8, RP1-81D8.4, IGKV2D-36, RP11-88H1.1,
GLYCTK, CTD-2526A2.5, MTCYBP6, TPH1, RP11-66B24.3, IGHVIII-67-2, AC009161.1, RP11-25D10.1, HMGB1P22, RP3-468B3.4, HSFY5P, AC003958.6, OR4C7P, RPL7AP13, YWHAQP9, USP17L19, DEFB108A, RP11-324E6.4, SNX3P1Y, KRTAP19-7, LRRC37A5P, RP11-42I10.3, RP11-790I12.4, RP11-344N17.15, RP11-363E6.1,
AC137527.2, IGHD2OR15-2A, IGHD2OR15-2B, KRTAP19-9P, ELOCP5, IGKV1-35, RP11-440D17.1, TUBB4BP5, RP11-275O4.4, RP11-101B14.4, RP11-80N2.2, MARK2P14, OR5BN1P, RP1-300I2.3, PRRC2CP1, ZNF519P2, AC063956.1, AC063956.2, RP11-568A7.1, RP11-744J10.2, RP11-598F17.2, RP11-432M8.10, CYP27C1, CTC-360J11.5, SPATC1L,
YME1L1P1, RP13-146A14.1, CH17-223I5.10, LCE4A, RP11-657G5.2, CT47A10, CT47A2, CT47A3, CT47A4, CT47A5, CT47A8, CT47A9, DEFB112, RP11-359P18.2, RP5-1021I20.7, RP11-413N13.1, RP11-359P18.8, MTND4LP19, CTC-339O9.2, MEMO1P5, RP11-19P22.3, CHEK2P3, GS1-388B5.8, RP11-432L12.1, AC007967.4,
RP11-125O5.2, RP11-366N18.5, TAAR7P, TSPY25P, AC007967.3, MTND1P10, CTD-2151L9.2, MTATP6P30, H2AC2P, RP11-543F8.3, USP9YP34, RP11-275N1.3, DLGAP5P1, RP11-37O16.8, USP9YP1, DEFB133, DEFB117, RP4-668E10.2, CFTRP2, RP11-480D4.5, RAB11AP2, OR6C73P, RP11-289E15.1, RPS21P8, OR4X7P,
RP6-149D17.1, SLC20A1P3, KRTAP20-1, IGKV1-22, RP11-490D19.11, TRAPPC2P7, AC063976.2, AC005042.3, RP11-42L13.2, RP11-467L19.6, RP1-140K8.3, ABC12-47043100G14.2, AC005042.1, AC005176.1, AC006499.9, AC007322.5, AC008622.1, AC008641.1, AC009121.1, AC009947.5, AC010086.5, AC010141.8, AC010518.2, AC011380.1, AC012363.1,
AC015818.6, AC016734.1, AC017019.1, AC018902.1, AC022210.1, AC026449.1, AC055866.1, AC069499.1, AC073130.2, AC087499.8, AC091304.1, AC098784.1, AC104581.1, AC105009.1, AC126407.1, AC137675.1, AL049872.1, AL135842.1, AL138751.1, AL158839.1, AL356135.1, AP001506.1, AP001888.1, BPY2DP, BRK1P2,
BTG4P1, CDY11P, CDY19P, CDY8P, CH17-184J24.2, CH17-184J24.3, CH17-184J24.4, CH17-184J24.5, CH17-220P3.1, CH17-220P3.2, CH17-220P3.3, COX6B1P7, CR759815.1, CR847794.1, CT476828.1, CT476828.10, CT476828.12, CT476828.13, CT476828.14, CT476828.15, CT476828.16, CT476828.17, CT476828.18, CT476828.19, CT476828.2,
CT476828.23, CT476828.24, CT476828.25, CT476828.3, CT476828.4, CT476828.6, CT476828.7, CT476828.8, CT476828.9, CTD-2026D23.1, CTD-2031P19.4, CYP3A137P, CYP4A43P, DUX4L1, DUX4L2, DUX4L3, DUX4L5, DUX4L6, FAM197Y1P, FCF1P9, GPM6BP1, GPM6BP2, GPM6BP3, GU182339.6, GU182343.5,
GU182353.5, GU182354.3, GU182354.5, GU182355.5, GU182358.3, HSFY6P, HSFY7P, HSFY8P, IGHD1-1, IGHD1-14, IGHD1-20, IGHD1-26, IGHD1-7, IGHD1OR15-1A, IGHD1OR15-1B, IGHD2-21, IGHD3OR15-3A, IGHD3OR15-3B, IGHD4-11, IGHD4-17, IGHD4-23, IGHD4-4, IGHD4OR15-4A, IGHD4OR15-4B, IGHD5-12,
IGHD5-18, IGHD5-24, IGHD5-5, IGHD5OR15-5A, IGHD5OR15-5B, IGHD6-13, IGHD6-19, IGHD6-25, IGHD6-6, IGHD7-27, IGHV1OR16-2, IGHVII-15-1, IGHVII-40-1, IGHVII-53-1, IGHVII-67-1, IGHVIII-22-2, IGHVIII-25-1, IGHVIII-26-1, IGHVIII-5-1, IGKV2-36, KRTAP19-11P, KRTAP5-14P, KRTAP9-10P, KRTAP9-11P, LA16C-60G3.5,
MICG, MTCO1P35, MTND1P12, NMTRS-TGA3-1, OR2U2P, OR8I4P, PLA2G12AP2, PRAMEF28P, RAB9AP5, RP1-138A5.2, RP1-232L24.5, RP1-37N7.7, RP1-52J10.9, RP1-60G11.1, RP1-66C13.2, RP1-85D24.4, RP1-91N13.1, RP11-1236K1.11, RP11-139F9.1, RP11-1437A8.7, RP11-143N13.3, RP11-144A16.5, RP11-145M9.2, RP11-147B8.3, RP11-157B13.10
